Relations of Homo sapiens TTLL13 in curated interaction databases, through Pathway Commons

TTLL13 interacts with HNRNPC (IntAct/BioGRID) [PMID 30021884]; PRKN (BioGRID) [PMID 35256949]; S100A10 (IntAct/BioGRID) [PMID 30021884].